Organism: Homo sapiens
Source: Enrichr library Orphanet Augmented 2021
Set type: genes associated with a disease
Resource: http://www.orphadata.org/

Genes (100):
- ARHGAP9 (Rho GTPase activating protein 9)
- BIN2 (bridging integrator 2)
- CD2 (CD2 molecule)
- CD247 (CD247 molecule)
- CD28 (CD28 molecule)
- CD3D (CD3 delta subunit of T-cell receptor complex)
- CD3E (CD3 epsilon subunit of T-cell receptor complex)
- CD3G (CD3 gamma subunit of T-cell receptor complex)
- CD40LG (CD40 ligand)
- CD48 (CD48 molecule)
- CD5 (CD5 molecule)
- CD52 (CD52 molecule)
- CD6 (CD6 molecule)
- CD7 (CD7 molecule)
- CD8A (CD8 subunit alpha)
- CD8B (CD8 subunit beta)
- CD96 (CD96 molecule)
- CST7 (cystatin F)
- CTLA4 (cytotoxic T-lymphocyte associated protein 4)
- CTSW (cathepsin W)
- CXCR3 (C-X-C motif chemokine receptor 3)
- CYTIP (cytohesin 1 interacting protein)
- DOK2 (docking protein 2)
- FASLG (Fas ligand)
- GBP5 (guanylate binding protein 5)
- GIMAP1 (GTPase, IMAP family member 1)
- GIMAP4 (GTPase, IMAP family member 4)
- GIMAP5 (GTPase, IMAP family member 5)
- GIMAP7 (GTPase, IMAP family member 7)
- GNLY (granulysin)
- GPR171 (G protein-coupled receptor 171)
- GPR174 (G protein-coupled receptor 174)
- GRAP2 (GRB2 related adaptor protein 2)
- GZMA (granzyme A)
- GZMB (granzyme B)
- GZMH (granzyme H)
- GZMK (granzyme K)
- GZMM (granzyme M)
- ICOS (inducible T cell costimulator)
- IL18RAP (interleukin 18 receptor accessory protein)
- IL2RB (interleukin 2 receptor subunit beta)
- IL2RG (interleukin 2 receptor subunit gamma)
- ITGAL (integrin subunit alpha L)
- ITK (IL2 inducible T cell kinase)
- JAML (junction adhesion molecule like)
- KLRB1 (killer cell lectin like receptor B1)
- LCK (LCK proto-oncogene, Src family tyrosine kinase)
- LCP2 (lymphocyte cytosolic protein 2)
- LTB (lymphotoxin beta)
- NCR3 (natural cytotoxicity triggering receptor 3)
- NKG7 (natural killer cell granule protein 7)
- P2RY10 (P2Y receptor family member 10)
- PRF1 (perforin 1)
- PTPRC (protein tyrosine phosphatase receptor type C)
- PTPRCAP (protein tyrosine phosphatase receptor type C associated protein)
- PYHIN1 (pyrin and HIN domain family member 1)
- RASAL3 (RAS protein activator like 3)
- SASH3 (SAM and SH3 domain containing 3)
- SELL (selectin L)
- SEPTIN1 (septin 1)
- SH2D1A (SH2 domain containing 1A)
- SIRPG (signal regulatory protein gamma)
- SIT1 (signaling threshold regulating transmembrane adaptor 1)
- SLAMF1 (signaling lymphocytic activation molecule family member 1)
- SLAMF6 (SLAM family member 6)
- TAGAP (T cell activation RhoGTPase activating protein)
- TBC1D10C (TBC1 domain family member 10C)
- TBX21 (T-box transcription factor 21)
- THEMIS (thymocyte selection associated)
- TIGIT (T cell immunoreceptor with Ig and ITIM domains)
- TNFSF8 (TNF superfamily member 8)
- TRAC (T cell receptor alpha constant)
- TRAF3IP3 (TRAF3 interacting protein 3)
- TRAT1 (T cell receptor associated transmembrane adaptor 1)
- TRAV14DV4 (T cell receptor alpha variable 14/delta variable 4)
- TRAV16 (T cell receptor alpha variable 16)
- TRAV17 (T cell receptor alpha variable 17)
- TRAV19 (T cell receptor alpha variable 19)
- TRAV2 (T cell receptor alpha variable 2)
- TRAV20 (T cell receptor alpha variable 20)
- TRAV21 (T cell receptor alpha variable 21)
- TRAV23DV6 (T cell receptor alpha variable 23/delta variable 6)
- TRAV29DV5 (T cell receptor alpha variable 29/delta variable 5)
- TRAV3 (T cell receptor alpha variable 3)
- TRAV4 (T cell receptor alpha variable 4)
- TRBC1 (T cell receptor beta constant 1)
- TRBC2 (T cell receptor beta constant 2)
- TRBV18 (T cell receptor beta variable 18)
- TRBV19 (T cell receptor beta variable 19)
- TRBV2 (T cell receptor beta variable 2)
- TRBV27 (T cell receptor beta variable 27)
- TRBV9 (T cell receptor beta variable 9)
- TRDC (T cell receptor delta constant)
- TRDV1 (T cell receptor delta variable 1)
- TRGC2 (T cell receptor gamma constant 2)
- TRGV10 (T cell receptor gamma variable 10 (non-functional))
- TRGV2 (T cell receptor gamma variable 2)
- UBASH3A (ubiquitin associated and SH3 domain containing A)
- ZAP70 (zeta chain of T cell receptor associated protein kinase 70)
- ZNF831 (zinc finger protein 831)

Gene list: T-B+ severe combined immunodeficiency due to CD3delta/CD3epsilon/CD3zeta ORPHA:169160
